# increased cell population viability on galactose carbon source

Organism: Schizosaccharomyces pombe
Source: PomBase single-locus phenotype annotations

A vegetative cell population phenotype in which a larger than normal proportion of cells is viable when grown with galactose as carbon source. In High Throughput Phenotyping this is typically assessed using phloxine as a dye.

Genes whose perturbation gives this phenotype (33):
- tif308 (translation initiation factor eIF3h (p40)): tif308delta (deletion, cell viability assay) PMID:34984977
- dri1 (RNA-binding protein involved in heterochromatin assembly Dri1): dri1delta (deletion, cell viability assay) PMID:34984977
- SPOM_SPAC227.17C (uncharacterized protein): rea1delta (deletion, cell viability assay) PMID:34984977
- mrpl1 (mitochondrial 54S ribosomal protein uL1m): mrpl1delta (deletion, cell viability assay) PMID:34984977
- elp1 (elongator subunit Iki3): elp1delta (deletion, cell viability assay) PMID:34984977
- rpl3202 (60S ribosomal protein eL32): rpl3202delta (deletion, cell viability assay) PMID:34984977
- tif310 (translation initiation factor eIF3j (p35)): tif310delta (deletion, cell viability assay) PMID:34984977
- SPOM_SPBP8B7.31 (acid phosphatase): SPBP8B7.31delta (deletion, cell viability assay) PMID:34984977
- par1 (serine/threonine protein phosphatase PP2A regulatory subunit B-56 Par1): par1delta (deletion, cell viability assay) PMID:34984977
- gpd1 (glycerol-3-phosphate dehydrogenase Gpd1): gpd1delta (deletion, cell viability assay) PMID:34984977
- SPOM_SPNCRNA.989 (ncRNA): SPNCRNA.989delta (deletion, cell viability assay) PMID:34984977
- dbl2 (DNA recombination protein Dbl2): dbl2delta (deletion, cell viability assay) PMID:34984977
- int6 (translation initiation factor): int6delta (deletion, cell viability assay) PMID:34984977
- pka1 (cAMP-dependent protein kinase catalytic subunit Pka1): pka1delta (deletion, cell viability assay) PMID:34984977
- gpd2 (glycerol-3-phosphate dehydrogenase Gpd2): gpd2delta (deletion, cell viability assay) PMID:34984977
- erm1 (metallopeptidase 1): erm1delta (deletion, cell viability assay) PMID:34984977
- tor1 (TORC2 serine/threonine protein kinase Tor1): tor1delta (deletion, cell viability assay) PMID:34984977
- moe1 (translation initiation factor eIF3d): moe1delta (deletion, cell viability assay) PMID:34984977
- kgd1 (alpha-ketoglutarate dehydrogenase): kgd1delta (deletion, cell viability assay) PMID:34984977
- php5 (CCAAT-binding factor complex histone fold subunit Php5): php5delta (deletion, cell viability assay) PMID:34984977
- bot1 (mitochondrial ribosomal protein subunit S45): bot1delta (deletion, cell viability assay) PMID:34984977
- rps2402 (40S ribosomal protein eS24): rps2402delta (deletion, cell viability assay) PMID:34984977
- wis1 (mitogen-activated protein kinase kinase Wis1): wis1delta (deletion, cell viability assay) PMID:34984977
- rps1502 (40S ribosomal protein uS19): rps1502delta (deletion, cell viability assay) PMID:34984977
- git3 (G-protein-coupled receptor Git3): git3delta (deletion, cell viability assay) PMID:34984977
- SPOM_SPBC18E5.10 (Fe-sulfur cluster assembly protein): SPBC18E5.10delta (deletion, cell viability assay) PMID:34984977
- SPOM_SPAP27G11.12 (uncharacterized protein): hid3delta (deletion, cell viability assay) PMID:34984977
- adh1 (alcohol dehydrogenase Adh1): adh1delta (deletion, cell viability assay) PMID:34984977
- elp3 (elongator complex histone acetyltransferase subunit Elp3): elp3delta (deletion, cell viability assay) PMID:34984977
- SPOM_SPAC27E2.03C (Obg-like ATPase): ola1delta (deletion, cell viability assay) PMID:34984977
- pef1 (cyclin-dependent protein kinase Pho85/PhoA-like Pef1): pef1delta (deletion, cell viability assay) PMID:34984977
- elp6 (elongator complex subunit Elp6): elp6delta (deletion, cell viability assay) PMID:34984977
- dad2 (DASH complex subunit Dad2): dad2delta (deletion, cell viability assay) PMID:34984977

Identifier: FYPO:0009011
Synonyms: increased cell population viability during vegetative growth on galactose carbon source
Parent terms: is a increased vegetative cell population viability
